Organism: Homo sapiens
Source: Rat Genome Database disease ontology annotations
Evidence codes: IAGP association of genotype and phenotype

Genes annotated directly (1):
- GDF9 (growth differentiation factor 9): IAGP from ClinVar; IAGP from OMIM; IAGP from ClinVar PMID:25741868

Disease: primary ovarian insufficiency 14
A primary ovarian insufficiency that has material basis in homozygous mutation in the GDF9 gene on chromosome 5q31.
Identifier: DOID:0080871
Synonyms: POF14; premature ovarian failure 14
Parent terms: is a autosomal recessive disease; is a primary ovarian insufficiency
